# mitotic recombination-dependent replication fork processing

Organism: Arabidopsis thaliana
Source: Gene Ontology annotations
Aspect: biological process
Evidence codes: IEA electronic annotation

Replication fork processing that includes recombination between DNA near the arrested fork and homologous sequences. Proteins involved in homologous recombination are required for replication restart.

Genes annotated directly (1):
- RAD51 (RAS associated with diabetes protein 51): involved in, IEA

Identifier: GO:1990426
Synonyms: homologous recombination-dependent replication fork processing; mitotic recombination involved in collapsed replication fork processing; mitotic recombination involved in recovery from replication fork arrest; mitotic recombination involved in recovery from replication fork stalling
Parent terms: is a replication fork processing; is a mitotic DNA replication maintenance of fidelity
